Organism: Homo sapiens
Source: DisGeNET, all sources
Class: Neoplastic Process

Score 0.3 or more (3):
BRCA2, TP63, CHEK2

Score 0.1 to 0.3 (4):
- BCL2 (BCL2 apoptosis regulator)
- LTA4H (leukotriene A4 hydrolase)
- CDKN2A (cyclin dependent kinase inhibitor 2A)
- TP53 (tumor protein p53)

Score below 0.1, mostly text-mined (186):
H3P10, EGFR, CCND1, PIK3CA, CD274, FGFR1, NFE2L2, DDR2, SOX2, ADH7, AKT1, ALK, CTNNB1, EGF, GABPA, IL2, MDM2, MMP7, MMP9, MMP12, NOTCH1, PIK3CB, PIK3CD, PIK3CG, PTEN,
HPGDS, NAT1, NAT2, ACTB, ADH4, ADH5, ATP2A2, BMI1, KLF5, CAV1, CD34, CD68, CDK2, CDK4, CEACAM5, CEACAM3, CEACAM7, COL11A1, CSF2, CTSL, CYP1B1, CYP2D6, CYP2E1, CYP2J2, DAP,
DAPK1, DPYD, EIF4E, ENO2, EPO, ERCC2, ERCC5, ETS1, FANCD2, PTK2B, FGF3, MLANA, MTOR, FTH1P3, GPX1, GSTP1, HIF1A, HMOX1, HOXB7, IGF1, IKBKB, IL7R, ING1, KRAS, KRT5,
KRT8, LOXL2, MET, MGMT, MMP2, MMP13, MMP19, MT-CO2, MTHFR, MUC1, NFKB1, PCYT1A, ABCB1, MAP2K7, PSG2, PTBP1, PTGS2, RAD52, RARB, RBL2, ROS1, S100A6, S100A9, SERPINB3, SERPINB4,
CCL8, SLC5A5, SPP1, STAT1, STAT3, AURKA, TCN1, TCP1, TGFB1, TP73, USP1, VIS1, XPO1, XRCC3, ZFX, ZNF189, MALL, SCLC1, FXR1, CUL3, ADAM15, SCEL, CCNA1, SLC16A4, SLC16A3,
ABCG2, PMPCB, KEAP1, TRIM14, GAB2, CDK2AP2, AKR1A1, IGF2BP3, GNA13, KDM5B, SUB1, RPP14, KLRK1, TBC1D9, SRRM2, BRMS1, CLIC4, DNAJC2, RBMS3, LAMTOR2, FOXP3, PLCE1, NCKIPSD, SF3B6, CCHCR1,
SLC35F2, AHI1, IMP3, MMP26, PNO1, CHPT1, PAK5, INTS2, IFIH1, RHBDF1, ZNF750, DHDDS, ARHGAP24, MAK16, HOXA11-AS, NEAT1, LYPD5, RTL1, MIRLET7B, MIR136, MIR146A, MIR30B, MIR31, MIR31HG, MIR499A,
POTEF, KRT8P3, HOTAIR, MIR1205, LINC01133, CCAT1, MICA, KLRC4-KLRK1, COMMD3-BMI1, MTCO2P12, H3P8

Disease: Malignant Squamous Cell Neoplasm
UMLS: C0751688
